Organism: Homo sapiens
Source: miEAA, miRTarBase mature

microRNAs (81):
hsa-miR-106a-5p, hsa-miR-106b-5p, hsa-miR-1193, hsa-miR-1203, hsa-miR-1295b-3p, hsa-miR-1303, hsa-miR-1304-3p, hsa-miR-136-5p, hsa-miR-150-5p, hsa-miR-17-5p, hsa-miR-186-3p, hsa-miR-190a-3p, hsa-miR-193b-5p, hsa-miR-197-3p, hsa-miR-1976, hsa-miR-20a-5p, hsa-miR-20b-5p, hsa-miR-212-5p, hsa-miR-218-5p, hsa-miR-2276-3p, hsa-miR-2392, hsa-miR-302a-3p, hsa-miR-302b-3p, hsa-miR-302c-3p, hsa-miR-302d-3p,
hsa-miR-302e, hsa-miR-3149, hsa-miR-3199, hsa-miR-365a-5p, hsa-miR-365b-5p, hsa-miR-372-3p, hsa-miR-373-3p, hsa-miR-378a-5p, hsa-miR-4312, hsa-miR-4438, hsa-miR-4485-5p, hsa-miR-452-3p, hsa-miR-4662a-5p, hsa-miR-4676-5p, hsa-miR-4715-3p, hsa-miR-4716-5p, hsa-miR-4722-3p, hsa-miR-4727-5p, hsa-miR-4757-5p, hsa-miR-4763-5p, hsa-miR-4769-3p, hsa-miR-5089-5p, hsa-miR-512-3p, hsa-miR-519d-3p, hsa-miR-520a-3p,
hsa-miR-520b-3p, hsa-miR-520c-3p, hsa-miR-520d-3p, hsa-miR-520e-3p, hsa-miR-520g-3p, hsa-miR-520h, hsa-miR-526b-3p, hsa-miR-562, hsa-miR-5697, hsa-miR-575, hsa-miR-589-3p, hsa-miR-619-5p, hsa-miR-6504-3p, hsa-miR-6506-5p, hsa-miR-6727-3p, hsa-miR-6736-3p, hsa-miR-6744-3p, hsa-miR-6747-3p, hsa-miR-6778-3p, hsa-miR-6787-3p, hsa-miR-6789-3p, hsa-miR-6814-5p, hsa-miR-6817-5p, hsa-miR-6843-3p, hsa-miR-6848-3p,
hsa-miR-6878-3p, hsa-miR-6890-3p, hsa-miR-6894-3p, hsa-miR-7151-3p, hsa-miR-8052, hsa-miR-93-5p

microRNA set: ICA1L
